Organism: Mus musculus
Source: Mouse Genome Informatics, Mammalian Phenotype annotations of single-gene genotypes

Genes whose perturbation gives this phenotype (5):
- Dennd1a (DENN domain containing 1A): Dennd1a<em1Jgfu>/Dennd1a<em1Jgfu> PMID:30884041
- Six3 (sine oculis-related homeobox 3): Six3<tm1Gco>/Six3<tm1Gco> PMID:12569128
- Kdm2b (lysine (K)-specific demethylase 2B): Kdm2b<tm1Nobu>/Kdm2b<tm1Nobu> PMID:21220025
- Casp9 (caspase 9): Casp9<tm1Flv>/Casp9<tm1Flv> PMID:9708735
- Pak1ip1 (PAK1 interacting protein 1): Pak1ip1<mray>/Pak1ip1<mray> PMID:23935987

Further genes annotated to more specific terms (3):
- Apaf1 (apoptotic peptidase activating factor 1)
- Cycs (cytochrome c, somatic)
- Ift88 (intraflagellar transport 88)

Phenotype: increased midbrain size
greater than average size of the brain region derived from the middle of the three cerebral vesicles of the embryo; this region controls sensory and motor functions in the adult, including eye movement and coordination of auditory and visual reflexes
Identifier: MP:0012091
Synonyms: enlarged mesencephalon; enlarged midbrain; expanded mesencephalon; expanded midbrain; increased mesencephalon size
Parent terms: is a increased brain size; is a abnormal midbrain size
Child terms with annotated genes: midbrain hyperplasia (3)
